Organism: Canis lupus familiaris
Source: Gene Ontology annotations
Aspect: biological process
Evidence codes: IEA electronic annotation

Genes annotated directly (1):
- P2RY1 (purinergic receptor P2Y1): involved in, IEA

Further genes annotated to more specific terms (6):
ATP1B1 INS KBTBD13 KCNMA1 P2RX4 RGS2

GO term: relaxation of muscle
A process in which the extent of muscle contraction is reduced. Muscle relaxation can involve a number of processes including the removal of calcium from the cytoplasm to the sarcoplasmic reticulum lumen through the action of Ca2+ ATPases. In some muscles, calcium-independent pathways also play a role in muscle relaxation by decreasing the phosphorylation state of myosin light chain.
Identifier: GO:0090075
Parent terms: is a muscle system process
Child terms with annotated genes: relaxation of smooth muscle (3); relaxation of cardiac muscle (3); relaxation of skeletal muscle (1)
